# oogenesis

Organism: Gallus gallus
Source: Gene Ontology annotations
Aspect: biological process
Evidence codes: IBA biological aspect of ancestor; IEA electronic annotation; ISS sequence or structural similarity

The complete process of formation and maturation of an ovum or female gamete from a primordial female germ cell. Examples of this process are found in Mus musculus and Drosophila melanogaster.

Genes annotated directly (2):
- TRIP13 (thyroid hormone receptor interactor 13): involved in, IEA; ISS
- STRA8 (stimulated by retinoic acid 8): involved in, IBA; IEA

Genes annotated directly: involved in, IBA (5):
PLD6 NANOS1 NANOS3 NAIF1 MEI4

Genes annotated directly: involved in, IEA (4):
- KMT2D (lysine methyltransferase 2D)
- RBM46 (RNA binding motif protein 46)
- HORMAD1 (HORMA domain containing 1)
- REC114 (REC114 meiotic recombination protein)

Further genes annotated to more specific terms (24):
TDRKH, WASHC5, ZP3, RBP4, RAB24, NPM2, MEIOC, DCAF13, TDRD7, ZAR1L, TTR, A0A8V0ZJ05, MOS, YTHDC2, LOC121107539, TDRD5, PCK1, ZP3L2, NPPC, TDRD1, YTHDF2, NPR2, ZAR1, PCK2

Identifier: GO:0048477
Synonyms: ovum development
Parent terms: is a germ cell development; is a female gamete generation
Child terms with annotated genes: oocyte differentiation (21); eggshell formation (2); egg coat formation (3)
